Gene list: NCI-H1155
Species: Homo sapiens
Database: Harmonizome dataset Klijn et al., Nat. Biotechnol., 2015 Cell Line Gene Mutation Profiles
Set type: cell line
Association: gene-cell line associations by mutation of gene in cell line
Measurement: single nucleotide polymorphism by microarray

Genes (1018):
A1BG, AAK1, ABCA1, ABCA2, ABCB1, ABCB10, ABCB7, ABCD4, ABCG1, ABHD11, ABHD8, ABL2, ACADS, ACOT13, ACOT4, ACOT7, ACSL6, ACSS1, ADAM11, ADAM28, ADAM8, ADAMTS10, ADAMTS13, ADAMTSL2, ADCY3,
ADGRB2, ADGRL1, ADRM1, AGAP2, AGRN, AKAP5, ALDH2, ALDOA, ALDOC, ALG11, ALG12, AMDHD2, AMFR, AMIGO1, AMPD2, ANAPC4, ANKFY1, ANKRD24, ANKRD6, ANKS3, ANO1, ANO8, ANTXR1, AP1B1, AP2A1,
AP2A2, AP5B1, AP5S1, AP5Z1, APAF1, APC, APC2, AQR, ARAP3, ARFGEF2, ARFGEF3, ARHGAP20, ARHGAP33, ARHGAP45, ARHGAP5, ARHGAP9, ARHGEF10, ARHGEF16, ARHGEF17, ARHGEF18, ARHGEF4, ARID2, ARIH2, ARMCX4, ARPC1B,
ASB7, ASCC2, ASH1L, ASNS, ATCAY, ATG13, ATG16L1, ATP13A1, ATP1A3, ATP2B4, ATP5F1B, ATP7B, ATRX, ATXN2, ATXN7, B4GALT2, BACE2, BAG3, BAZ2A, BBX, BCL9L, BCORL1, BICC1, BIRC2, BIRC6,
BIVM, BIVM-ERCC5, BLTP3B, BNC1, BPTF, BRAT1, BRF2, BTAF1, BTN3A3, BUB3, C14orf119, C15orf62, C1QTNF3, C2CD3, C3orf70, C5, CAAP1, CABLES2, CACNA1I, CAMSAP1, CAMSAP3, CAMTA2, CAND1, CAPN7, CARF,
CARMIL2, CASD1, CCAR2, CCDC138, CCDC18, CCDC40, CCDC51, CCDC57, CCDC78, CCDC88C, CCDC9, CCDC90B, CCM2, CCN3, CCNK, CCNT1, CCNT2, CD19, CD247, CD276, CD81, CDC42BPB, CDC42BPG, CDCA4, CDH24,
CDK9, CDON, CELSR3, CENPBD1P, CENPT, CEP164, CEP350, CEP41, CERCAM, CFAP157, CHADL, CHD3, CHD7, CHPF, CHST10, CHST14, CIC, CILP2, CLASRP, CLCC1, CLCN3, CLCN4, CLCN5, CLCN6, CLIP1,
CLTB, CLTCL1, CNNM2, CNTNAP5, COL1A2, COL26A1, COL27A1, COL6A2, COLGALT1, CORO7, CORO7-PAM16, COX5A, CPNE8, CPPED1, CPZ, CRACD, CRACR2B, CRELD1, CRTC3, CRYBG1, CRYBG3, CSDE1, CSK, CSNK1A1, CSPP1,
CTHRC1, CTPS1, CTR9, CTU2, CUEDC1, CUL7, CUL9, CYB561D1, CYC1, CYFIP2, CYP2U1, DAB2IP, DCAF10, DCDC2B, DCPH1, DCUN1D2, DCUN1D3, DDHD2, DDX59, DENND3, DENND4B, DENND4C, DGCR8, DGLUCY, DGUOK,
DHX8, DIMT1, DIP2C, DIPK1A, DLG4, DLL1, DLL3, DMPK, DNAH2, DNAJB6, DNAJC14, DOCK9, DOK3, DOT1L, DPEP1, DPP9, DTNB, DTYMK, DUSP3, DVL2, DYNC2I2, EBF4, ECI1, EEF1A2, EEF1D,
EEIG1, EFNB3, EFR3B, EFTUD2, EHMT2, ELL3, ELMOD3, ELOVL5, EML3, ENC1, ENO3, ENOPH1, EP400, EPHA8, EPHB4, EPS15, ERCC1, ERCC8, ERGIC1, ERLEC1, ERN1, ETAA1, EVA1B, EVI5L, EZH1,
EZH2, FAIM, FAM120A, FAM120C, FAM161A, FAM171A2, FAM181B, FAM219A, FAM234B, FAM53C, FAM81A, FAN1, FANCE, FASN, FASTKD5, FBF1, FBXO17, FBXO28, FBXO45, FBXW5, FHDC1, FIGN, FKBP15, FKBP9, FLNA,
FLNC, FLOT1, FMNL1, FOXJ2, FOXN4, FUCA1, FUT4, G2E3, GABARAP, GABBR1, GADD45G, GAL3ST4, GANAB, GAR1, GARIN5A, GARIN5B, GATA2, GBF1, GBX2, GCFC2, GCN1, GDI1, GFUS, GGA3, GIGYF2,
GLIS2, GLYCTK, GMPR, GOLM1, GON4L, GOSR2, GPAA1, GPATCH4, GPATCH8, GPLD1, GPR137, GPRASP1, GPS1, GPSM2, GRAMD4, GRB2, GRIN2C, GRIN2D, GRIPAP1, GTF3C2, H1-10, HARBI1, HARS2, HCFC1, HEATR5A,
HEBP2, HECTD4, HELZ, HELZ2, HES1, HEXA, HEYL, HIC2, HIP1, HIPK1, HIRA, HIVEP2, HNRNPA0, HNRNPUL2, HOOK1, HOOK2, HPF1, HPS1, HPS5, HR, HSF1, HYCC1, IARS2, ICAM3, IDE,
IFT122, IGF2R, IGLON5, IGSF8, IGSF9B, IL11RA, IL17RC, ILRUN, INPP4A, INPP5J, INPPL1, INTS5, IPO5, IQCH, IRF4, IRF7, ISG20, ITGB5, ITIH4, ITM2C, ITPR3, ITSN2, IVD, JAK2, KALRN,
KANSL2, KBTBD3, KCND1, KCNH3, KCNJ4, KCNN1, KCNQ2, KCNS3, KDM4B, KDM5C, KDM6B, KHNYN, KIAA0319, KIAA1549, KIAA1586, KIF13B, KIF16B, KIF18B, KIF1A, KIF21B, KIF27, KIF4B, KIFC2, KLHDC8B, KLHL12,
KLHL17, KLHL21, KLHL22, KLHL27, KMT2D, KNL1, KRAS, KRT80, KSR1, LAMA5, LAMC1, LAMC3, LARP1B, LASP1, LCOR, LEPROTL1, LGALS8, LHFPL4, LHX2, LIAT1, LIMK1, LIPE, LLGL1, LLGL2, LMBRD2,
LMF2, LMTK1, LOX, LPP, LRCH2, LRFN4, LRIF1, LRP3, LRP4, LRP6, LRRC36, LRRC42, LRRC4B, LRRC8A, LRRC8D, LSR, LTBR, LUC7L2, LUC7L3, LUZP1, LYN, LZTS1, MAF1, MAFG, MAGI3,
MAMSTR, MAN1C1, MAN2A2, MAN2B1, MAN2C1, MAP1S, MAP3K10, MAP3K21, MAP3K4, MAP3K9, MAPK11, MAPK7, MAPK8IP3, MAPT, MARCKS, MARK1, MAST1, MAST2, MAST3, MAU2, MBD5, MCIDAS, MCL1, MCM4, MCPH1,
MCTS1, MDC1, MDM4, MDP1, MED1, MED15, MED16, MED18, MED25, MED30, METTL25B, METTL2A, METTL9, MEX3C, MGA, MGAT4B, MICAL3, MICALL1, MIER1, MINPP1, MKI67, MLF1, MLH3, MLLT1, MMP16,
MON2, MOV10, MPND, MPP3, MPST, MRE11, MRM1, MRPL15, MRPS23, MRRF, MRTFB, MST1R, MTCL2, MTERF2, MTIF2, MTMR1, MTMR4, MTR, MTSS1, MTX1, MUSTN1, MUTYH, MXRA8, MYBL1, MYCBP2,
MYG1, MYH10, MYO7A, MYORG, NAA80, NACC1, NADK2, NALF2, NARF, NCAPH, NCOA1, NCOA3, NCOR1, NDFIP2, NDST2, NDUFS1, NEDD8-MDP1, NEIL2, NEURL4, NF2, NFATC1, NFRKB, NFXL1, NGLY1, NID1,
NIN, NIPA2, NLGN3, NLRC5, NME6, NOC3L, NOL11, NOL4, NOL8, NOP58, NOS3, NOVA2, NPRL2, NPRL3, NR1D1, NRM, NSL1, NSMF, NT5C3B, NT5DC2, NTAN1, NTAQ1, NTMT1, NUDT6, NUP153,
NUP160, NUP214, NYNRIN, OBSL1, ODAD1, ODF2, OGFRL1, OPA3, ORC4, OSBP, OSBPL5, OTUD7B, OXA1L, P3H1, P3H4, PABPC4, PACSIN3, PAF1, PAPOLA, PARP1, PAX5, PCLO, PCNX1, PCNX3, PCSK7,
PDE4DIP, PDIA6, PEF1, PEPD, PHAX, PHC3, PHLPP1, PHYKPL, PIERCE1, PIGX, PIK3CA, PKHD1L1, PLAGL1, PLCB4, PLCH2, PLCL2, PLD2, PLD5, PLEC, PLEKHA7, PLEKHH1, PLOD1, PLOD2, PLPP5, PLS3,
PLXNB1, PLXND1, PNMA3, PNPLA6, POC1B, POGK, POLRMT, POMT1, POU2AF3, PPFIA2, PPIG, PPIP5K1, PPP1R9B, PPP6R2, PPP6R3, PPTC7, PRC1, PRDM15, PREX1, PRIMPOL, PRKCSH, PRMT1, PRMT5, PRMT7, PRPF40B,
PRR12, PRR14L, PRR3, PRR7, PRRC2B, PRRT4, PRSS23, PRUNE2, PSAP, PSD3, PSMD3, PSME4, PTCH1, PTEN, PTGR1, PTK7, PTPRCAP, PTPRG, PTPRH, PTPRJ, PTPRN2, PVR, PXYLP1, QTRT1, RABGAP1,
RAD54L2, RADIL, RALGAPB, RALGPS2, RAP1GAP, RAPGEF1, RAPGEF2, RBBP5, RBM4B, RBM5, RBP7, RCC1, RCE1, RECQL4, RELT, RERE, RESF1, RFC2, RFXANK, RGL1, RGMA, RGS20, RGS7, RHBDF2, RHOT1,
RIMBP2, RIMKLB, RIN1, RIN2, RING1, RMND5A, RNF185, RNF19B, RNF20, RNF207, RNF213, RNF38, RPL28, RPL34, RPP40, RPS6KB1, RPS6KC1, RTN4IP1, RUBCN, RYR2, SACK1E, SACK1G, SAMD12, SAMHD1, SAP30,
SART3, SCAF8, SCAND3, SCAPER, SCPEP1, SCRT1, SDK2, SEC31B, SEC63, SEMA3B, SEMA4G, SEMA6B, SEPTIN3, SERINC2, SERINC4, SERTAD1, SESN3, SETD5, SETX, SEZ6L2, SF3A1, SFPQ, SGSM3, SH2B1, SH2B3,
SH3TC1, SHB, SHISAL2A, SHROOM2, SHTN1, SIN3B, SIPA1L3, SKI, SKIC3, SLC12A5, SLC16A7, SLC22A17, SLC25A37, SLC25A46, SLC27A1, SLC2A3, SLC35E4, SLC35H1, SLC39A4, SLC39A7, SLC4A2, SLC4A5, SLC52A2, SLC61A1, SLC9A7,
SMARCA5, SMC1A, SMCHD1, SMG9, SMO, SNAPC1, SNED1, SNRNP200, SOAT1, SORBS3, SORD, SORL1, SOS2, SPACA9, SPEG, SPEN, SPG11, SPG7, SPINDOC, SPIRE2, SPRED3, SPTB, SPTBN2, SRCAP, SRP68,
SRPK1, SSH2, ST18, STARD3NL, STARD8, STAT1, STIMATE-MUSTN1, STK32C, STOML1, STRBP, STT3B, SUN2, SUPT16H, SUPV3L1, SURF6, SUSD1, SUV39H1, SYBU, SYNJ1, SZT2, TAF5L, TAOK2, TARBP2, TATDN3, TAX1BP1,
TBC1D16, TBC1D25, TBC1D30, TBC1D4, TBC1D5, TBKBP1, TBL1X, TCHH, TCOF1, TDP2, TEFM, TEP1, TJAP1, TKFC, TLK2, TLN1, TM7SF2, TMCO6, TMEM141, TMEM151B, TMEM161A, TMEM186, TMEM39A, TMEM63C, TMEM67,
TMEM86B, TMTC4, TNPO3, TOP1, TP53, TP53I13, TP73, TPM1, TPP2, TRABD, TRIB2, TRIB3, TRIM26, TRIM39, TRIM6, TRIO, TRIOBP, TRIP12, TRIP6, TRMT13, TROAP, TRPC1, TRPV1, TSHZ1, TSHZ2,
TSPYL4, TTBK1, TTC21B, TTYH3, TUB, TUBGCP2, TUBGCP4, TUFM, TXNDC5, TXNRD2, TYK2, TYSND1, UBE2O, UBE4B, UBLCP1, UBXN1, UBXN6, UFL1, UGDH, ULK1, UNC119, UNC45A, UNC80, UPF1, UQCRB,
URB2, USF3, USP11, USP18, USP2, USP30, USP48, USP9X, VARS2, VLDLR, VPS13B, VPS13D, VPS18, VPS28, VPS35L, VWA5B2, VWA7, VWA8, WAPL, WDHD1, WDR4, WDR5, WDR5B, WDR62, WFIKKN1,
WNK1, WNK3, WSB2, XK, XKR5, XPNPEP1, XRN2, YBX2, YIF1B, YJU2, YLPM1, YY1AP1, ZBED4, ZBED8L, ZBTB14, ZBTB17, ZBTB35, ZBTB39, ZBTB40, ZBTB9, ZC3H3, ZCCHC8, ZDHHC1, ZDHHC11, ZDHHC7,
ZFAND2B, ZFHX3, ZFHX4, ZFP41, ZFPL1, ZHX1, ZMAT5, ZMIZ2, ZMYM4, ZMYND19, ZNF134, ZNF142, ZNF146, ZNF207, ZNF212, ZNF217, ZNF226, ZNF23, ZNF283, ZNF318, ZNF326, ZNF398, ZNF407, ZNF408, ZNF423,
ZNF462, ZNF473, ZNF513, ZNF529, ZNF583, ZNF598, ZNF623, ZNF628, ZNF646, ZNF653, ZNF689, ZNFX1, ZSCAN12, ZSCAN25, ZSWIM5, ZSWIM8, ZYG11A, ZYG11B
